Organism: Homo sapiens
Source: DGIdb

Targets (24):
- ABCC1 (ATP binding cassette subfamily C member 1 (ABCC1 blood group)): DTC, NCI
- ABCC2 (ATP binding cassette subfamily C member 2): DTC, PharmGKB
- ABCC3 (ATP binding cassette subfamily C member 3): DTC, PharmGKB
- ABCC4 (ATP binding cassette subfamily C member 4 (PEL blood group)): PharmGKB
- ABCG2 (ATP binding cassette subfamily G member 2 (JR blood group)): PharmGKB
- APOA1 (apolipoprotein A1): NCI
- CHPT1 (choline phosphotransferase 1): PharmGKB
- CMPK1 (cytidine/uridine monophosphate kinase 1): PharmGKB
- DCK (deoxycytidine kinase): PharmGKB
- ENOSF1 (enolase superfamily member 1): NCI
- ERVW-4 (endogenous retrovirus group W member 4): inhibitor; ChEMBL
- HLA-B (major histocompatibility complex, class I, B): PharmGKB
- HPRT1 (hypoxanthine phosphoribosyltransferase 1): NCI
- LEP (leptin): NCI
- MMP1 (matrix metallopeptidase 1): NCI
- NME1 (NME/NM23 nucleoside diphosphate kinase 1): PharmGKB
- NME2 (NME/NM23 nucleoside diphosphate kinase 2): PharmGKB
- NT5C (5', 3'-nucleotidase, cytosolic): PharmGKB
- OCA2 (OCA2 melanosomal transmembrane protein): inhibitor; ChEMBL
- PCYT1A (phosphate cytidylyltransferase 1A, choline): PharmGKB
- PCYT2 (phosphate cytidylyltransferase 2, ethanolamine): PharmGKB
- PGK1 (phosphoglycerate kinase 1): PharmGKB
- PTH (parathyroid hormone): NCI
- SLC22A3 (solute carrier family 22 member 3): PharmGKB

Compound: LAMIVUDINE
